TIAPAMIL
Homo sapiens, Probes & Drugs

Targets (4):
- SCN3A (sodium voltage-gated channel alpha subunit 3): biochemical pActivity 4.87
- SCN2A (sodium voltage-gated channel alpha subunit 2): biochemical pActivity 4.87
- SCN1A (sodium voltage-gated channel alpha subunit 1): biochemical pActivity 4.87
- CACNA1C (calcium voltage-gated channel subunit alpha1 C): biochemical pActivity 6.11
